regulation of somatic stem cell population maintenance (GO:1904672)
Rattus norvegicus, miEAA, GO Annotations indirect mature

microRNAs (2):
rno-let-7a-5p, rno-miR-18a-5p
